Organism: Arabidopsis thaliana
Source: Gene Ontology annotations
Aspect: molecular function
Evidence codes: IBA biological aspect of ancestor; IDA direct assay; IEA electronic annotation; ISS sequence or structural similarity

Genes annotated directly (14):
- AT1G18680: enables, IDA PMID:30301773
- BFN1 (bifunctional nuclease i): enables, IDA PMID:23620482; IEA; IBA
- CPSF30 (cleavage and polyadenylation specificity factor 30): enables, IDA PMID:17576667
- CRR22 (Pentatricopeptide repeat (PPR) superfamily protein): enables, IDA PMID:19182104
- CRR28 (Tetratricopeptide repeat (TPR)-like superfamily protein): enables, IDA PMID:19182104; IBA
- CRT1 (compromized recognition of TCV 1): enables, IDA PMID:23250427
- emb2746 (RNA-metabolising metallo-beta-lactamase family protein): enables, IDA PMID:22033332
- EMB2763 (ribonuclease II family protein): enables, IBA
- EME1A: enables, IDA PMID:19339504; IEA
- EME1B: enables, IDA PMID:19339504; IEA
- ENDO2: enables, IDA PMID:22506810; IDA PMID:23620482; IEA; IBA
- ENDO3: enables, IDA PMID:23620482; IEA; IBA
- ENDO4: enables, IDA PMID:23620482; IEA; IBA
- ENDO5: enables, IDA PMID:23620482; IEA; IBA

Genes annotated directly: enables, ISS (6):
- AT4G24970 (Histidine kinase-, DNA gyrase B-, and HSP90-like ATPase family protein)
- AT4G36270 (ATP binding protein)
- AT5G13130 (Histidine kinase-, DNA gyrase B-, and HSP90-like ATPase family protein)
- AT5G50780 (Histidine kinase-, DNA gyrase B-, and HSP90-like ATPase family protein)
- CRH1 (Histidine kinase-, DNA gyrase B-, and HSP90-like ATPase family protein)
- DMS11 (Histidine kinase-, DNA gyrase B-, and HSP90-like ATPase family protein)

Genes annotated directly: enables, IEA (13):
ARP, AT1G24090, AT1G65070, AT3G01410, AT4G31150, AT5G07810, AT5G12220, AT5G42905, AT5G51080, AT5G54090, MRE11, OTP51, UVH3

Further genes annotated to more specific terms (151):
TRZ4, AT5G19270, AT5G07640, AGO7, AtCaN2, CPSF73-II, RTL2, AT3G48900, AT4G09775, AT2G02650, PRORP1, AT2G25360, AT1G14220, DME, CHR18, AT1G55140, DCL3, CPZ, Tudor2, RECA3, AT5G21030, AT2G34320, emb2411, AT2G46460, AT2G13980,
PRORP3, AGO4, OGG1, RECA2, AT5G52115, AT3G45490, AT3G45570, NTH2, AGO10, DCL1, ERCC1, NFD2, AT1G14210, AT3G45560, AT5G60250, AT4G37510, AT3G15140, AT3G43750, AT3G13740, CPSF73-I, AT5G42965, AT1G34380, AT1G66045, AT1G27870, SEN2,
AT1G18090, RNEE/G, AT2G26130, HYL1, AT5G44470, BBD1, AT2G06845, MUS81, AT2G26135, AT3G52050, DML3, RAD51C, AT2G04420, DCL2, AT3G45480, AT5G61090, AT2G25870, AGO5, AT5G60430, AT2G33160, RTL3, PMS1, AT2G11205, AT5G43755, ATNTH1,
RECA1, AT1G50160, AT3G45460, AT1G27220, AT2G25370, PRORP2, AT3G45500, AT1G77815, AT5G26617, AT4G19670, AT5G33330, AT3G45580, AT5G38920, AT2G21420, AT2G26840, AT1G10000, AT3G43837, AT2G19610, AT3G25270, AGO2, AT3G48425, TRZ1, AGO6, IRE1-1, AT3G32920,
AT1G19660, AT3G45577, AT3G11870, AT5G37560, RNS2, TRZ3, DML2, AT3G09510, AT2G25100, AT1G47497, DML1, AT5G26680, UVH1, AT5G39770, IRE1A, SEN1, RTL1, AGO9, AT3G32130, MLH1, AT2G16520, DCL4, AT4G29090, RNS3, AT2G30350,
AT1G48360, AT5G46580, AT3G23320, AT4G36050, CAN, Tudor1, AT1G04625, AT1G29630, AT5G41190, DBR1, AT2G02410, RNS1, AT1G52990, MMH-1, AGO1, AGO3, AT3G43910, POP1, AT4G09490, AT5G38747, AT4G03292, AT5G65005, AT1G01880, AT5G22100, AT4G03040,
AT1G65750

GO term: endonuclease activity
Catalysis of the cleavage of ester linkages within nucleic acids by creating internal breaks.
Identifier: GO:0004519
Parent terms: is a nuclease activity
Child terms with annotated genes: DNA endonuclease activity (47); RNA endonuclease activity (128)
